Organism: Homo sapiens
Source: miEAA, GO Annotations indirect mature

microRNAs (678):
hsa-let-7a-5p, hsa-let-7b-5p, hsa-let-7c-5p, hsa-let-7d-5p, hsa-let-7e-5p, hsa-let-7f-5p, hsa-let-7g-5p, hsa-let-7i-5p, hsa-miR-1-3p, hsa-miR-100-3p, hsa-miR-100-5p, hsa-miR-101-3p, hsa-miR-101-5p, hsa-miR-103a-2-5p, hsa-miR-103a-3p, hsa-miR-105-5p, hsa-miR-106a-3p, hsa-miR-106a-5p, hsa-miR-106b-3p, hsa-miR-106b-5p, hsa-miR-107, hsa-miR-1178-5p, hsa-miR-1184, hsa-miR-1185-5p, hsa-miR-1199-5p,
hsa-miR-1205, hsa-miR-1224-3p, hsa-miR-122b-3p, hsa-miR-124-3p, hsa-miR-1247-5p, hsa-miR-1249-3p, hsa-miR-1249-5p, hsa-miR-125a-5p, hsa-miR-125b-1-3p, hsa-miR-1260a, hsa-miR-1260b, hsa-miR-1271-5p, hsa-miR-1272, hsa-miR-1273h-5p, hsa-miR-1275, hsa-miR-128-3p, hsa-miR-1283, hsa-miR-1288-5p, hsa-miR-129-5p, hsa-miR-1291, hsa-miR-1294, hsa-miR-1298-5p, hsa-miR-1304-3p, hsa-miR-1305, hsa-miR-130a-3p,
hsa-miR-132-3p, hsa-miR-1321, hsa-miR-1322, hsa-miR-1323, hsa-miR-134-3p, hsa-miR-1343-5p, hsa-miR-135a-5p, hsa-miR-135b-5p, hsa-miR-136-5p, hsa-miR-137-3p, hsa-miR-138-1-3p, hsa-miR-138-5p, hsa-miR-139-5p, hsa-miR-140-5p, hsa-miR-141-3p, hsa-miR-142-5p, hsa-miR-143-3p, hsa-miR-144-3p, hsa-miR-145-5p, hsa-miR-1468-3p, hsa-miR-146a-3p, hsa-miR-146a-5p, hsa-miR-147a, hsa-miR-148a-3p, hsa-miR-148b-3p,
hsa-miR-149-3p, hsa-miR-149-5p, hsa-miR-151a-3p, hsa-miR-153-3p, hsa-miR-153-5p, hsa-miR-155-3p, hsa-miR-155-5p, hsa-miR-15a-5p, hsa-miR-15b-5p, hsa-miR-16-5p, hsa-miR-17-3p, hsa-miR-17-5p, hsa-miR-181a-5p, hsa-miR-181b-2-3p, hsa-miR-181b-3p, hsa-miR-181b-5p, hsa-miR-181c-5p, hsa-miR-181d-5p, hsa-miR-182-5p, hsa-miR-1825, hsa-miR-183-5p, hsa-miR-186-3p, hsa-miR-186-5p, hsa-miR-188-5p, hsa-miR-18a-5p,
hsa-miR-18b-5p, hsa-miR-1909-3p, hsa-miR-1910-3p, hsa-miR-1914-3p, hsa-miR-1915-5p, hsa-miR-192-5p, hsa-miR-193a-3p, hsa-miR-193b-3p, hsa-miR-195-5p, hsa-miR-1976, hsa-miR-199a-5p, hsa-miR-199b-5p, hsa-miR-19a-3p, hsa-miR-19b-3p, hsa-miR-200a-3p, hsa-miR-200b-3p, hsa-miR-200c-3p, hsa-miR-200c-5p, hsa-miR-202-3p, hsa-miR-203a-3p, hsa-miR-203a-5p, hsa-miR-204-5p, hsa-miR-205-5p, hsa-miR-2054, hsa-miR-206,
hsa-miR-208a-5p, hsa-miR-208b-5p, hsa-miR-20a-5p, hsa-miR-20b-5p, hsa-miR-21-3p, hsa-miR-21-5p, hsa-miR-210-3p, hsa-miR-211-5p, hsa-miR-2115-5p, hsa-miR-214-5p, hsa-miR-215-5p, hsa-miR-216a-3p, hsa-miR-216a-5p, hsa-miR-216b-5p, hsa-miR-217-5p, hsa-miR-218-5p, hsa-miR-22-3p, hsa-miR-222-3p, hsa-miR-223-5p, hsa-miR-224-3p, hsa-miR-23a-5p, hsa-miR-23b-3p, hsa-miR-23b-5p, hsa-miR-24-3p, hsa-miR-25-3p,
hsa-miR-2682-5p, hsa-miR-26b-5p, hsa-miR-27a-3p, hsa-miR-27b-3p, hsa-miR-296-3p, hsa-miR-298, hsa-miR-299-5p, hsa-miR-29a-3p, hsa-miR-29b-3p, hsa-miR-29c-3p, hsa-miR-301a-5p, hsa-miR-301b-5p, hsa-miR-302b-5p, hsa-miR-302c-3p, hsa-miR-302c-5p, hsa-miR-302d-5p, hsa-miR-3065-3p, hsa-miR-3074-3p, hsa-miR-30b-3p, hsa-miR-30c-1-3p, hsa-miR-30c-2-3p, hsa-miR-30c-5p, hsa-miR-30d-5p, hsa-miR-31-5p, hsa-miR-3119,
hsa-miR-3121-3p, hsa-miR-3122, hsa-miR-3126-5p, hsa-miR-3128, hsa-miR-3136-3p, hsa-miR-3138, hsa-miR-3140-3p, hsa-miR-3143, hsa-miR-3148, hsa-miR-3149, hsa-miR-3150a-3p, hsa-miR-3150a-5p, hsa-miR-3150b-5p, hsa-miR-3151-5p, hsa-miR-3158-5p, hsa-miR-3160-3p, hsa-miR-3163, hsa-miR-3165, hsa-miR-3173-5p, hsa-miR-3175, hsa-miR-3179, hsa-miR-3180-5p, hsa-miR-3183, hsa-miR-3194-3p, hsa-miR-3194-5p,
hsa-miR-32-5p, hsa-miR-3202, hsa-miR-320a-3p, hsa-miR-320b, hsa-miR-320c, hsa-miR-320d, hsa-miR-324-5p, hsa-miR-328-5p, hsa-miR-329-3p, hsa-miR-329-5p, hsa-miR-335-3p, hsa-miR-335-5p, hsa-miR-338-3p, hsa-miR-338-5p, hsa-miR-33a-5p, hsa-miR-33b-5p, hsa-miR-342-3p, hsa-miR-342-5p, hsa-miR-34a-5p, hsa-miR-34b-5p, hsa-miR-3606-3p, hsa-miR-3609, hsa-miR-361-3p, hsa-miR-3613-3p, hsa-miR-3615,
hsa-miR-3616-5p, hsa-miR-3619-3p, hsa-miR-362-3p, hsa-miR-3620-3p, hsa-miR-3658, hsa-miR-3661, hsa-miR-3662, hsa-miR-3668, hsa-miR-3671, hsa-miR-3672, hsa-miR-3674, hsa-miR-3675-3p, hsa-miR-3675-5p, hsa-miR-3679-3p, hsa-miR-3681-3p, hsa-miR-3685, hsa-miR-3689a-3p, hsa-miR-3689a-5p, hsa-miR-3689b-3p, hsa-miR-3689b-5p, hsa-miR-3689c, hsa-miR-3689e, hsa-miR-3689f, hsa-miR-369-3p, hsa-miR-3690,
hsa-miR-370-3p, hsa-miR-3714, hsa-miR-374c-5p, hsa-miR-375-3p, hsa-miR-376c-3p, hsa-miR-378a-3p, hsa-miR-378b, hsa-miR-378c, hsa-miR-378d, hsa-miR-378e, hsa-miR-378f, hsa-miR-378h, hsa-miR-378i, hsa-miR-379-5p, hsa-miR-382-3p, hsa-miR-383-3p, hsa-miR-383-5p, hsa-miR-384, hsa-miR-3910, hsa-miR-3912-3p, hsa-miR-3913-5p, hsa-miR-3921, hsa-miR-3936, hsa-miR-3942-5p, hsa-miR-3960,
hsa-miR-3977, hsa-miR-409-3p, hsa-miR-410-3p, hsa-miR-421, hsa-miR-422a, hsa-miR-424-5p, hsa-miR-425-3p, hsa-miR-4253, hsa-miR-4254, hsa-miR-4268, hsa-miR-4269, hsa-miR-4270, hsa-miR-4271, hsa-miR-4282, hsa-miR-429, hsa-miR-4303, hsa-miR-431-5p, hsa-miR-4320, hsa-miR-433-3p, hsa-miR-4330, hsa-miR-4418, hsa-miR-4420, hsa-miR-4421, hsa-miR-4426, hsa-miR-4429,
hsa-miR-4436b-3p, hsa-miR-4441, hsa-miR-4446-5p, hsa-miR-4447, hsa-miR-4448, hsa-miR-4452, hsa-miR-4455, hsa-miR-4456, hsa-miR-4458, hsa-miR-4463, hsa-miR-4464, hsa-miR-4467, hsa-miR-4469, hsa-miR-4470, hsa-miR-4472, hsa-miR-4476, hsa-miR-4487, hsa-miR-4496, hsa-miR-4499, hsa-miR-449c-5p, hsa-miR-4500, hsa-miR-450a-1-3p, hsa-miR-450b-3p, hsa-miR-452-5p, hsa-miR-4520-3p,
hsa-miR-4524a-5p, hsa-miR-4524b-5p, hsa-miR-4525, hsa-miR-4632-5p, hsa-miR-4635, hsa-miR-4641, hsa-miR-4643, hsa-miR-4645-5p, hsa-miR-4647, hsa-miR-4651, hsa-miR-4653-5p, hsa-miR-4654, hsa-miR-4655-3p, hsa-miR-4662a-5p, hsa-miR-4662b, hsa-miR-4664-5p, hsa-miR-4665-5p, hsa-miR-4673, hsa-miR-4676-3p, hsa-miR-4676-5p, hsa-miR-4678, hsa-miR-4680-3p, hsa-miR-4684-5p, hsa-miR-4690-3p, hsa-miR-4691-5p,
hsa-miR-4693-3p, hsa-miR-4693-5p, hsa-miR-4694-3p, hsa-miR-4698, hsa-miR-4703-3p, hsa-miR-4703-5p, hsa-miR-4705, hsa-miR-4708-3p, hsa-miR-4709-5p, hsa-miR-4710, hsa-miR-4713-3p, hsa-miR-4716-5p, hsa-miR-4717-3p, hsa-miR-4719, hsa-miR-4720-3p, hsa-miR-4721, hsa-miR-4723-3p, hsa-miR-4723-5p, hsa-miR-4725-3p, hsa-miR-4727-5p, hsa-miR-4728-5p, hsa-miR-4729, hsa-miR-4735-3p, hsa-miR-4738-3p, hsa-miR-4739,
hsa-miR-4747-5p, hsa-miR-4748, hsa-miR-4755-3p, hsa-miR-4756-5p, hsa-miR-4761-3p, hsa-miR-4762-5p, hsa-miR-4764-5p, hsa-miR-4766-3p, hsa-miR-4769-3p, hsa-miR-4769-5p, hsa-miR-4772-3p, hsa-miR-4773, hsa-miR-4776-5p, hsa-miR-4793-5p, hsa-miR-4795-5p, hsa-miR-4799-5p, hsa-miR-4802-3p, hsa-miR-4804-3p, hsa-miR-483-3p, hsa-miR-485-3p, hsa-miR-490-3p, hsa-miR-490-5p, hsa-miR-491-5p, hsa-miR-494-3p, hsa-miR-495-3p,
hsa-miR-497-3p, hsa-miR-497-5p, hsa-miR-5003-5p, hsa-miR-5006-5p, hsa-miR-5009-5p, hsa-miR-5010-3p, hsa-miR-5010-5p, hsa-miR-502-5p, hsa-miR-503-5p, hsa-miR-504-5p, hsa-miR-506-3p, hsa-miR-5087, hsa-miR-5088-5p, hsa-miR-5089-3p, hsa-miR-5089-5p, hsa-miR-509-3-5p, hsa-miR-509-5p, hsa-miR-5094, hsa-miR-510-3p, hsa-miR-511-5p, hsa-miR-512-3p, hsa-miR-513a-3p, hsa-miR-513a-5p, hsa-miR-513b-3p, hsa-miR-513c-3p,
hsa-miR-515-5p, hsa-miR-516a-3p, hsa-miR-516b-3p, hsa-miR-516b-5p, hsa-miR-518a-5p, hsa-miR-5195-5p, hsa-miR-5196-3p, hsa-miR-5196-5p, hsa-miR-5197-5p, hsa-miR-519c-3p, hsa-miR-519d-3p, hsa-miR-519e-5p, hsa-miR-520a-5p, hsa-miR-522-3p, hsa-miR-524-5p, hsa-miR-525-5p, hsa-miR-527, hsa-miR-539-3p, hsa-miR-541-3p, hsa-miR-542-3p, hsa-miR-543, hsa-miR-545-5p, hsa-miR-548aa, hsa-miR-548ac, hsa-miR-548ah-5p,
hsa-miR-548ap-3p, hsa-miR-548as-3p, hsa-miR-548at-3p, hsa-miR-548av-3p, hsa-miR-548ay-3p, hsa-miR-548bb-3p, hsa-miR-548c-3p, hsa-miR-548d-3p, hsa-miR-548g-3p, hsa-miR-548h-3p, hsa-miR-548m, hsa-miR-548o-3p, hsa-miR-548p, hsa-miR-548t-3p, hsa-miR-548z, hsa-miR-550b-3p, hsa-miR-552-5p, hsa-miR-558, hsa-miR-5580-5p, hsa-miR-5586-5p, hsa-miR-5589-3p, hsa-miR-5681a, hsa-miR-5681b, hsa-miR-5683, hsa-miR-5685,
hsa-miR-5691, hsa-miR-5692a, hsa-miR-5698, hsa-miR-5699-3p, hsa-miR-5699-5p, hsa-miR-573, hsa-miR-574-5p, hsa-miR-575, hsa-miR-576-3p, hsa-miR-577, hsa-miR-582-3p, hsa-miR-582-5p, hsa-miR-583, hsa-miR-589-3p, hsa-miR-591, hsa-miR-592, hsa-miR-593-3p, hsa-miR-593-5p, hsa-miR-599, hsa-miR-605-5p, hsa-miR-607, hsa-miR-6075, hsa-miR-608, hsa-miR-6090, hsa-miR-6132,
hsa-miR-619-3p, hsa-miR-619-5p, hsa-miR-625-3p, hsa-miR-625-5p, hsa-miR-630, hsa-miR-631, hsa-miR-637, hsa-miR-638, hsa-miR-646, hsa-miR-6506-5p, hsa-miR-6507-3p, hsa-miR-6507-5p, hsa-miR-6511a-5p, hsa-miR-6512-3p, hsa-miR-6513-5p, hsa-miR-6514-3p, hsa-miR-654-5p, hsa-miR-655-3p, hsa-miR-665, hsa-miR-670-3p, hsa-miR-671-5p, hsa-miR-6715b-5p, hsa-miR-6717-5p, hsa-miR-6720-5p, hsa-miR-6722-3p,
hsa-miR-6726-3p, hsa-miR-6732-3p, hsa-miR-6732-5p, hsa-miR-6735-5p, hsa-miR-6736-3p, hsa-miR-6737-5p, hsa-miR-6742-5p, hsa-miR-6746-5p, hsa-miR-6747-5p, hsa-miR-6748-3p, hsa-miR-675-5p, hsa-miR-6751-3p, hsa-miR-6751-5p, hsa-miR-6752-5p, hsa-miR-6754-5p, hsa-miR-6755-5p, hsa-miR-6756-5p, hsa-miR-6763-5p, hsa-miR-6766-5p, hsa-miR-6769a-5p, hsa-miR-6769b-3p, hsa-miR-6769b-5p, hsa-miR-6771-5p, hsa-miR-6772-3p, hsa-miR-6775-3p,
hsa-miR-6777-5p, hsa-miR-6779-3p, hsa-miR-6779-5p, hsa-miR-6780a-5p, hsa-miR-6780b-5p, hsa-miR-6782-5p, hsa-miR-6785-5p, hsa-miR-6787-3p, hsa-miR-6788-5p, hsa-miR-6792-3p, hsa-miR-6795-5p, hsa-miR-6796-5p, hsa-miR-6797-5p, hsa-miR-6799-3p, hsa-miR-6799-5p, hsa-miR-6800-3p, hsa-miR-6801-5p, hsa-miR-6803-3p, hsa-miR-6803-5p, hsa-miR-6805-3p, hsa-miR-6806-5p, hsa-miR-6807-3p, hsa-miR-6808-5p, hsa-miR-6809-5p, hsa-miR-6811-3p,
hsa-miR-6812-5p, hsa-miR-6814-5p, hsa-miR-6815-3p, hsa-miR-6817-3p, hsa-miR-6817-5p, hsa-miR-6818-3p, hsa-miR-6818-5p, hsa-miR-6819-5p, hsa-miR-6821-3p, hsa-miR-6825-5p, hsa-miR-6826-3p, hsa-miR-6826-5p, hsa-miR-6830-3p, hsa-miR-6832-3p, hsa-miR-6835-5p, hsa-miR-6836-5p, hsa-miR-6838-3p, hsa-miR-6838-5p, hsa-miR-6841-3p, hsa-miR-6842-5p, hsa-miR-6849-3p, hsa-miR-6852-5p, hsa-miR-6858-3p, hsa-miR-6862-5p, hsa-miR-6864-3p,
hsa-miR-6864-5p, hsa-miR-6865-3p, hsa-miR-6866-3p, hsa-miR-6867-5p, hsa-miR-6870-5p, hsa-miR-6871-3p, hsa-miR-6873-3p, hsa-miR-6875-3p, hsa-miR-6875-5p, hsa-miR-6876-5p, hsa-miR-6879-5p, hsa-miR-6880-5p, hsa-miR-6881-5p, hsa-miR-6883-5p, hsa-miR-6884-3p, hsa-miR-6885-3p, hsa-miR-6885-5p, hsa-miR-6887-5p, hsa-miR-6890-3p, hsa-miR-6890-5p, hsa-miR-6892-3p, hsa-miR-6893-3p, hsa-miR-6893-5p, hsa-miR-6894-5p, hsa-miR-6895-3p,
hsa-miR-7-5p, hsa-miR-7106-3p, hsa-miR-7106-5p, hsa-miR-7109-5p, hsa-miR-7110-3p, hsa-miR-7110-5p, hsa-miR-7111-5p, hsa-miR-7150, hsa-miR-7152-5p, hsa-miR-7154-3p, hsa-miR-7155-3p, hsa-miR-7162-5p, hsa-miR-744-3p, hsa-miR-7515, hsa-miR-758-3p, hsa-miR-765, hsa-miR-766-3p, hsa-miR-766-5p, hsa-miR-767-5p, hsa-miR-769-3p, hsa-miR-7705, hsa-miR-7843-5p, hsa-miR-7851-3p, hsa-miR-7977, hsa-miR-8053,
hsa-miR-8055, hsa-miR-8058, hsa-miR-8063, hsa-miR-8065, hsa-miR-8070, hsa-miR-8071, hsa-miR-8072, hsa-miR-8084, hsa-miR-8485, hsa-miR-874-5p, hsa-miR-877-3p, hsa-miR-885-3p, hsa-miR-887-5p, hsa-miR-889-3p, hsa-miR-892c-3p, hsa-miR-92a-2-5p, hsa-miR-92a-3p, hsa-miR-92b-3p, hsa-miR-93-3p, hsa-miR-93-5p, hsa-miR-935, hsa-miR-939-5p, hsa-miR-940, hsa-miR-941, hsa-miR-942-5p,
hsa-miR-96-5p, hsa-miR-98-5p, hsa-miR-99b-3p

microRNA set: positive regulation of epithelial cell migration (GO:0010634)
